Organism: Homo sapiens
Source: Enrichr library DisGeNET
Set type: genes associated with a disease
Resource: https://www.disgenet.org

Genes (16):
- ACVR1 (activin A receptor type 1)
- BRAF (B-Raf proto-oncogene, serine/threonine kinase)
- CD276 (CD276 molecule)
- CHPT1 (choline phosphotransferase 1)
- DHDDS (dehydrodolichyl diphosphate synthase subunit)
- EGFR (epidermal growth factor receptor)
- FGFR1 (fibroblast growth factor receptor 1)
- H3-3A (H3.3 histone A)
- H3C11 (H3 clustered histone 11)
- IDH1 (isocitrate dehydrogenase (NADP(+)) 1)
- IDH2 (isocitrate dehydrogenase (NADP(+)) 2)
- MBD2 (methyl-CpG binding domain protein 2)
- MSC (musculin)
- PIK3CA (phosphatidylinositol-4,5-bisphosphate 3-kinase catalytic subunit alpha)
- TP53 (tumor protein p53)
- UGT1A1 (UDP glucuronosyltransferase family 1 member A1)

Set: Brain Stem Glioma
